GO term: phosphomevalonate kinase activity
Species: Rattus norvegicus
Database: Gene Ontology annotations
Description: Catalysis of the reaction: (R)-5-phosphomevalonate + ATP = (R)-5-diphosphomevalonate + ADP + H+.
Identifier: GO:0004631
Parent terms: is a kinase activity; is a phosphotransferase activity, phosphate group as acceptor
Aspect: molecular function
Evidence codes: IBA biological aspect of ancestor; IDA direct assay; IEA electronic annotation; ISO sequence orthology

Genes annotated directly (1):
- Pmvk (phosphomevalonate kinase): enables, IDA PMID:197206; IEA; IBA; ISO
